regulation of NMDA receptor activity
Homo sapiens, Gene Ontology annotations

Any process that modulates the frequency, rate or extent of N-methyl-D-aspartate selective glutamate receptor activity.

Identifier: GO:2000310
Synonyms: regulation of N-methyl-D-aspartate selective glutamate receptor activity
Parent terms: is a regulation of transmembrane transporter activity; is a regulation of neurotransmitter receptor activity
Aspect: biological process
Evidence codes: IDA direct assay; ISS sequence or structural similarity

Genes annotated directly (4):
- CRH (corticotropin releasing hormone): involved in, IDA PMID:12895416
- CRHBP (corticotropin releasing hormone binding protein): involved in, ISS
- DAPK1 (death associated protein kinase 1): involved in, ISS
- OPRM1 (opioid receptor mu 1): involved in, ISS
